Gene list: Kidney-L3-Neutrophil
Species: Homo sapiens
Database: Enrichr library Azimuth 2023
Set type: marker genes of a cell type
Resource: https://azimuth.hubmapconsortium.org/

Genes (9):
ACTB, CSF3R, DHFR, FTL, ITM2B, MXD1, S100A6, S100A8, S100A9
